Organism: Canis lupus familiaris
Source: Gene Ontology annotations
Aspect: biological process
Evidence codes: IBA biological aspect of ancestor; IEA electronic annotation; ISS sequence or structural similarity

Genes annotated directly (4):
- NPPA (natriuretic peptide A): involved in, ISS; IBA; IEA
- NPPB (natriuretic peptide B): involved in, ISS; IBA; IEA
- A0A8I3NAZ1: involved in, IEA
- A0A8I3NGE7: involved in, IEA

Genes annotated directly: involved in, IBA; IEA (6):
- GUCY2C (guanylate cyclase 2C)
- GUCY2D (guanylate cyclase 2D, retinal)
- GUCY2F (guanylate cyclase 2F, retinal)
- NPPC (natriuretic peptide C)
- NPR1 (natriuretic peptide receptor 1)
- NPR2 (natriuretic peptide receptor 2)

GO term: receptor guanylyl cyclase signaling pathway
The series of molecular signals initiated by an extracellular ligand binding to a receptor on the surface of the target cell where the receptor possesses guanylyl cyclase activity, and converts GTP to cGMP upon activation, and ending with the regulation of a downstream cellular process, e.g. transcription.
Identifier: GO:0007168
Synonyms: receptor guanylate cyclase signaling pathway; receptor guanylyl cyclase signalling pathway
Parent terms: is a enzyme-linked receptor protein signaling pathway
